CTNNB1
Homo sapiens, miEAA, NPInter mature

microRNAs (251):
hsa-miR-1-3p, hsa-miR-100-3p, hsa-miR-101-3p, hsa-miR-105-3p, hsa-miR-106a-3p, hsa-miR-106b-3p, hsa-miR-10a-3p, hsa-miR-10b-3p, hsa-miR-1179, hsa-miR-1184, hsa-miR-1200, hsa-miR-1207-3p, hsa-miR-1226-3p, hsa-miR-1228-3p, hsa-miR-1233-3p, hsa-miR-124-3p, hsa-miR-1245a, hsa-miR-1246, hsa-miR-1252-5p, hsa-miR-1255a, hsa-miR-1255b-5p, hsa-miR-125a-3p, hsa-miR-1260a, hsa-miR-1260b, hsa-miR-1261,
hsa-miR-1264, hsa-miR-1265, hsa-miR-1270, hsa-miR-1276, hsa-miR-1283, hsa-miR-1284, hsa-miR-129-2-3p, hsa-miR-1291, hsa-miR-1301-3p, hsa-miR-1303, hsa-miR-130a-3p, hsa-miR-130b-3p, hsa-miR-132-3p, hsa-miR-1324, hsa-miR-138-1-3p, hsa-miR-138-2-3p, hsa-miR-139-3p, hsa-miR-140-3p, hsa-miR-141-3p, hsa-miR-146a-3p, hsa-miR-148a-3p, hsa-miR-148b-3p, hsa-miR-150-3p, hsa-miR-153-3p, hsa-miR-15b-3p,
hsa-miR-16-1-3p, hsa-miR-17-3p, hsa-miR-181d-5p, hsa-miR-182-3p, hsa-miR-183-3p, hsa-miR-185-3p, hsa-miR-186-3p, hsa-miR-187-3p, hsa-miR-188-3p, hsa-miR-1911-3p, hsa-miR-196a-3p, hsa-miR-1972, hsa-miR-19a-3p, hsa-miR-19b-1-5p, hsa-miR-200a-3p, hsa-miR-200c-3p, hsa-miR-205-3p, hsa-miR-2052, hsa-miR-206, hsa-miR-20a-3p, hsa-miR-20b-3p, hsa-miR-21-3p, hsa-miR-2113, hsa-miR-2116-3p, hsa-miR-212-3p,
hsa-miR-214-3p, hsa-miR-217-5p, hsa-miR-218-1-3p, hsa-miR-219a-2-3p, hsa-miR-221-3p, hsa-miR-222-3p, hsa-miR-223-3p, hsa-miR-2276-3p, hsa-miR-2355-5p, hsa-miR-23a-3p, hsa-miR-23b-3p, hsa-miR-26a-1-3p, hsa-miR-26a-2-3p, hsa-miR-26b-3p, hsa-miR-28-3p, hsa-miR-299-3p, hsa-miR-29a-3p, hsa-miR-300, hsa-miR-302a-3p, hsa-miR-302b-3p, hsa-miR-302c-3p, hsa-miR-302d-3p, hsa-miR-302f, hsa-miR-3065-3p, hsa-miR-30c-1-3p,
hsa-miR-30c-2-3p, hsa-miR-3119, hsa-miR-3120-3p, hsa-miR-3122, hsa-miR-3123, hsa-miR-3137, hsa-miR-3139, hsa-miR-3144-3p, hsa-miR-3145-3p, hsa-miR-3161, hsa-miR-3163, hsa-miR-3166, hsa-miR-3168, hsa-miR-3180-3p, hsa-miR-3185, hsa-miR-3190-5p, hsa-miR-32-3p, hsa-miR-320a-3p, hsa-miR-320b, hsa-miR-320c, hsa-miR-320d, hsa-miR-323a-3p, hsa-miR-330-3p, hsa-miR-331-3p, hsa-miR-335-3p,
hsa-miR-33a-3p, hsa-miR-33b-3p, hsa-miR-340-3p, hsa-miR-34c-3p, hsa-miR-363-3p, hsa-miR-370-3p, hsa-miR-373-3p, hsa-miR-374a-3p, hsa-miR-374b-3p, hsa-miR-377-3p, hsa-miR-381-3p, hsa-miR-384, hsa-miR-409-3p, hsa-miR-410-3p, hsa-miR-412-3p, hsa-miR-425-3p, hsa-miR-4251, hsa-miR-4255, hsa-miR-4268, hsa-miR-4273, hsa-miR-4274, hsa-miR-4275, hsa-miR-4279, hsa-miR-4282, hsa-miR-4303,
hsa-miR-4306, hsa-miR-4307, hsa-miR-4311, hsa-miR-4325, hsa-miR-4329, hsa-miR-4330, hsa-miR-450b-3p, hsa-miR-455-3p, hsa-miR-466, hsa-miR-483-3p, hsa-miR-485-3p, hsa-miR-488-3p, hsa-miR-491-3p, hsa-miR-495-3p, hsa-miR-497-3p, hsa-miR-509-3-5p, hsa-miR-509-3p, hsa-miR-510-5p, hsa-miR-511-5p, hsa-miR-512-3p, hsa-miR-513a-3p, hsa-miR-516a-3p, hsa-miR-516b-3p, hsa-miR-517b-3p, hsa-miR-518a-3p,
hsa-miR-518b, hsa-miR-518c-3p, hsa-miR-518d-3p, hsa-miR-518f-3p, hsa-miR-519d-3p, hsa-miR-520a-3p, hsa-miR-520d-3p, hsa-miR-524-3p, hsa-miR-525-3p, hsa-miR-526b-3p, hsa-miR-527, hsa-miR-532-3p, hsa-miR-539-5p, hsa-miR-543, hsa-miR-545-3p, hsa-miR-548c-3p, hsa-miR-548d-3p, hsa-miR-548g-3p, hsa-miR-548h-5p, hsa-miR-548i, hsa-miR-548j-5p, hsa-miR-548l, hsa-miR-548n, hsa-miR-548p, hsa-miR-548t-5p,
hsa-miR-548v, hsa-miR-548x-3p, hsa-miR-549a-3p, hsa-miR-561-3p, hsa-miR-567, hsa-miR-568, hsa-miR-570-3p, hsa-miR-577, hsa-miR-578, hsa-miR-579-3p, hsa-miR-581, hsa-miR-582-3p, hsa-miR-583, hsa-miR-586, hsa-miR-587, hsa-miR-589-3p, hsa-miR-590-3p, hsa-miR-600, hsa-miR-604, hsa-miR-607, hsa-miR-610, hsa-miR-613, hsa-miR-616-3p, hsa-miR-617, hsa-miR-618,
hsa-miR-624-3p, hsa-miR-625-3p, hsa-miR-630, hsa-miR-640, hsa-miR-641, hsa-miR-646, hsa-miR-647, hsa-miR-657, hsa-miR-661, hsa-miR-668-3p, hsa-miR-708-3p, hsa-miR-744-3p, hsa-miR-759, hsa-miR-761, hsa-miR-767-3p, hsa-miR-769-3p, hsa-miR-770-5p, hsa-miR-885-3p, hsa-miR-888-3p, hsa-miR-891b, hsa-miR-892b, hsa-miR-9-3p, hsa-miR-922, hsa-miR-93-3p, hsa-miR-935,
hsa-miR-99b-3p
